GO term: mitotic spindle assembly
Species: Dictyostelium discoideum
Database: Gene Ontology annotations
Description: Mitotic bipolar spindle assembly begins with spindle microtubule nucleation from the separated spindle pole body, includes spindle elongation during prometaphase, and is complete when all kinetochores are stably attached the spindle, and the spindle assembly checkpoint is satisfied.
Identifier: GO:0090307
Synonyms: spindle assembly involved in mitosis
Parent terms: is a mitotic spindle organization; is a spindle assembly; part of mitotic sister chromatid segregation
Child terms with annotated genes: mitotic spindle midzone assembly (2)
Aspect: biological process
Evidence codes: IBA biological aspect of ancestor; IGI genetic interaction; IMP mutant phenotype

Genes annotated directly (3):
- DDB_G0290509 (centrosomal protein 55 kDa): acts upstream of or within, IMP PMID:22744750
- kif4 (kinesin family member 4): acts upstream of or within, IGI with dhcA PMID:18430243
- dhcA (cytoplasmic dynein heavy chain): acts upstream of or within, IGI with kif4 PMID:18430243; IMP PMID:18430243

Genes annotated directly: involved in, IBA (4):
- DDB_G0276779 (WD40 repeat-containing protein)
- DDB_G0285313 (hypothetical protein)
- kif13 (kinesin family member 13)
- kif2 (kinesin family member 2)

Further genes annotated to more specific terms (2):
DDB_G0280249, DDB_G0284219
